# cerebral cortex (part 3 of 12)

Organism: Mus musculus
Source: Alliance of Genome Resources curated wild-type expression
Aspect: anatomical structure
Further genes annotated only to more specific terms: 1659

Genes expressed here, continued:
- Chd2: (TS22, RNA in situ) PMID:14681479
- Chd4: (TS28, knock-in reporter) PMID:24194600; (TS22, RNA in situ) PMID:30186101
- Chd5 (chromodomain helicase DNA binding protein 5): (TS26, immunohistochemistry) PMID:24120991; (TS28, immunohistochemistry) PMID:24120991; 1 more
- Chd7: (TS22, RNA in situ) PMID:35132236; (TS28, RNA in situ) PMID:16602821
- Chd8: (TS20, RNA in situ) PMID:27694995; (TS26, RT-PCR) PMID:27694995; 16 more
- Chdh: (TS22, RNA in situ) PMID:14681479
- Chek1: (TS26, RT-PCR) PMID:34746147; (TS28, RT-PCR) PMID:34746147
- Chek2 (checkpoint kinase 2): (TS28, RT-PCR) PMID:34746147; (TS26, RT-PCR) PMID:34746147
- Chga (chromogranin A): (TS28, RT-PCR)
- Chgb: (TS28, RT-PCR); (TS28, RNA in situ) PMID:16602821
- Chic1: (TS28, RNA in situ) PMID:16602821
- Chic2: (TS28, knock-in reporter) PMID:24194600
- Chka: (TS28, RNA in situ) PMID:15226823
- Chkb: (TS22, RNA in situ) PMID:14681479
- Chl1 (cell adhesion molecule L1-like): (TS26, immunohistochemistry) PMID:29099309; (TS28, RNA in situ) PMID:16602821
- Chlsn: (TS28, knock-in reporter) PMID:24194600
- Chmp2b: (TS28, western) PMID:25698751
- Chmp3: (TS28, knock-in reporter) PMID:24194600
- Chmp4b: (TS28, western) PMID:25698751
- Chn1: (TS28, knock-in reporter) PMID:24194600; (TS28, RNA in situ) PMID:16602821
- Chn2: (TS28, RNA in situ) PMID:16602821
- Chodl: (TS22, RNA in situ) PMID:14681479
- Chpf: (TS23, RNA in situ) PMID:16919471
- Chrd: (TS22, RNA in situ) PMID:14681479; (TS28, RNA in situ) PMID:10767089; 1 more
- Chrdl1: (TS21, RNA in situ) PMID:11118896; (TS28, RNA in situ) PMID:11401399
- Chrm1: (TS28, RNA in situ) PMID:16602821
- Chrm2: (TS28, RNA in situ) PMID:16602821
- Chrm3: (TS28, RNA in situ) PMID:16602821; (TS22, RNA in situ) PMID:14681479
- Chrm4: (TS22, RNA in situ) PMID:14681479; (TS28, RNA in situ) PMID:16602821; 1 more
- Chrm5 (cholinergic receptor, muscarinic 5): (TS28, RNA in situ) PMID:16602821
- Chrna2: (TS28, RT-PCR)
- Chrna3: (TS28, RNA in situ) PMID:16602821
- Chrna4: (TS22, RNA in situ) PMID:17953485; (TS22, RNA in situ) PMID:14681479
- Chrna6: (TS28, RNA in situ) PMID:16602821
- Chrna7: (TS28, knock-in reporter) PMID:24194600; (TS28, RNA in situ) PMID:16602821
- Chrnb2: (TS22, RNA in situ) PMID:14681479; (TS28, knock-in reporter) PMID:24194600; 1 more
- Chrnb3: (TS28, RNA in situ) PMID:16602821
- Chrnb4: (TS22, RNA in situ) PMID:14681479; (TS28, RNA in situ) PMID:16602821
- Chst1 (carbohydrate sulfotransferase 1): (TS22, RNA in situ) PMID:14681479; (TS23, RNA in situ) PMID:21267068
- Chst11: (TS21, RT-PCR) PMID:18079434
- Chst12: (TS21, RT-PCR) PMID:18079434
- Chst14: (TS21, RT-PCR) PMID:18079434
- Chst15: (TS22, RNA in situ) PMID:14681479; (TS21, RT-PCR) PMID:18079434
- Chst2 (carbohydrate sulfotransferase 2): (TS22, RNA in situ) PMID:14681479
- Chst3: (TS21, RT-PCR) PMID:18079434; (TS28, knock-in reporter); 1 more
- Chst7: (TS21, RT-PCR) PMID:18079434
- Chst8: (TS23, RNA in situ) PMID:21267068
- Chsy1: (TS22, RNA in situ) PMID:14681479
- Chsy3: (TS26, RT-PCR) PMID:33903225; (TS23, RT-PCR) PMID:33903225
- Chtf18: (TS28, knock-in reporter) PMID:24194600
- Chuk: (TS28, RT-PCR)
- Ciao1: (TS27, RNA in situ) PMID:15618518; (TS21, RNA in situ) PMID:15618518; 1 more
- Cib1: (TS28, knock-in reporter) PMID:24194600
- Cib2 (calcium and integrin binding family member 2): (TS28, knock-in reporter) PMID:24194600
- Cic: (TS21, RNA in situ) PMID:15618518; (TS23, RNA in situ) PMID:16919471
- Ciita: (TS28, RNA in situ) PMID:16602821
- Cilk1: (TS22, RT-PCR) PMID:29539279
- Cilp: (TS23, RT-PCR) PMID:33903225; (TS26, RT-PCR) PMID:33903225
- Cirbp: (TS21, RNA in situ) PMID:16033648; (TS27, RNA in situ) PMID:16033648; 1 more
- Cisd2: (TS28, RNA in situ) PMID:16602821
- Cit: (TS28, RNA in situ) PMID:16602821
- Cited1: (TS28, RNA in situ) PMID:17047318
- Cited2: (TS22, RNA in situ) PMID:21862448; (TS22, RNA in situ) PMID:18725516; 3 more
- Cited4: (TS21, RNA in situ) PMID:15618518; (TS28, RNA in situ) PMID:15226823; 1 more
- Ciz1: (TS28, RT-PCR) PMID:27163549; (TS23, RT-PCR) PMID:27163549; 2 more
- Ckap4 (cytoskeleton-associated protein 4): (TS28, knock-in reporter) PMID:24194600
- Ckap5: (TS28, western) PMID:23077057
- Ckb: (TS28, RNA in situ) PMID:16602821; (TS22, RNA in situ) PMID:14681479
- Ckm (creatine kinase, muscle): (TS22, RNA in situ) PMID:14681479
- Ckmt1: (TS28, RNA in situ) PMID:16602821; (TS22, RNA in situ) PMID:14681479
- Clca3a1: (TS28, RT-PCR) PMID:19210762
- Clca3a2: (TS28, RT-PCR) PMID:19210762
- Clca3b: (TS28, RT-PCR) PMID:19210762
- Clcn1: (TS28, RNA in situ) PMID:16602821
- Clcn2: (TS28, RNA in situ) PMID:16602821
- Clcn3: (TS28, RT-PCR) PMID:42072352; (TS24, RT-PCR) PMID:42072352; 1 more
- Cldn1: (TS28, RNA in situ) PMID:16602821
- Cldn12: (TS28, knock-in reporter) PMID:24194600
- Cldn13: (TS28, knock-in reporter) PMID:24194600
- Cldn5: (TS28, RT-PCR) PMID:14614146; (TS28, RNA in situ) PMID:16602821
- Clgn: (TS28, RT-PCR)
- Clic5: (TS28, knock-in reporter) PMID:24194600
- Clip1: (TS22, RNA in situ) PMID:21122108
- Clip3: (TS26, western) PMID:23482493
- Clk2 (CDC-like kinase 2): (TS28, RNA in situ) PMID:15226823
- Clmp: (TS26, RNA in situ) PMID:33408624; (TS27, RNA in situ) PMID:33408624; 2 more
- Cln3: (TS22, RNA in situ) PMID:27453211; (TS28, RNA in situ) PMID:16602821; 3 more
- Cln5: (TS28, RNA in situ) PMID:16602821; (TS28, RNA in situ) PMID:15207259; 4 more
- Cln6: (TS28, RNA in situ) PMID:16602821
- Cln8 (CLN8 transmembrane ER and ERGIC protein): (TS22, RNA in situ) PMID:19521500; (TS27, RNA in situ) PMID:15826318; 2 more
- Clpb: (TS28, western) PMID:41424860
- Clpx: (TS28, knock-in reporter) PMID:24194600
- Clstn1: (TS28, RNA in situ) PMID:24613359; (TS28, RNA in situ) PMID:16602821
- Clstn2: (TS28, RNA in situ) PMID:24613359
- Clstn3 (calsyntenin 3): (TS28, RNA in situ) PMID:24613359
- Clu: (TS22, RNA in situ) PMID:14681479; (TS28, RNA in situ) PMID:16602821
- Clvs1: (TS28, knock-in reporter) PMID:24194600
- Clybl: (TS22, RNA in situ) PMID:14681479
- Cmas: (TS22, RNA in situ) PMID:14681479
- Cmklr1: (TS28, RNA in situ) PMID:16602821
- Cmklr2: (TS28, knock-in reporter) PMID:24194600; (TS27, RT-PCR) PMID:24589776; 1 more
- Cmpk1: (TS22, RNA in situ) PMID:14681479
- Cmpk2: (TS28, knock-in reporter) PMID:24194600
- Cmtm5: (TS28, RNA in situ) PMID:16602821
- Cmtr1: (TS21, RNA in situ) PMID:16033648; (TS27, RNA in situ) PMID:16033648
- Cmtr2: (TS28, knock-in reporter) PMID:24194600
- Cnbp: (TS27, RNA in situ) PMID:16033648; (TS21, RNA in situ) PMID:16033648; 2 more
- Cnih1: (TS22, RNA in situ) PMID:14681479
- Cnih2: (TS28, western) PMID:25218043; (TS28, knock-in reporter) PMID:24194600; 1 more
- Cnih3: (TS22, RNA in situ) PMID:14681479
- Cnmd (chondromodulin): (TS28, RNA in situ) PMID:16602821
- Cnn2: (TS28, RNA in situ) PMID:16602821
- Cnnm2: (TS28, RNA in situ) PMID:16602821
- Cnot1: (TS28, western) PMID:21741365; (TS28, RNA in situ) PMID:16602821; 1 more
- Cnot10: (TS28, western) PMID:21741365
- Cnot2: (TS28, western) PMID:21741365
- Cnot3: (TS28, western) PMID:21741365
- Cnot4: (TS21, RNA in situ) PMID:16033648; (TS27, RNA in situ) PMID:16033648
- Cnot6 (CCR4-NOT transcription complex, subunit 6): (TS22, RNA in situ) PMID:14681479; (TS28, western) PMID:21741365
- Cnot6l: (TS28, western) PMID:21741365
- Cnot7: (TS28, western) PMID:21741365; (TS22, knock-in reporter) PMID:21741365
- Cnot8: (TS28, western) PMID:21741365
- Cnot9: (TS28, western) PMID:21741365
- Cnp: (TS28, western) PMID:19546860; (TS28, knock-in reporter) PMID:24194600
- Cnppd1: (TS28, knock-in reporter) PMID:24194600
- Cnr1 (cannabinoid receptor 1): (TS27, immunohistochemistry) PMID:24469251; (TS28, RT-PCR); 6 more
- Cnr2: (TS28, RNA in situ) PMID:16602821
- Cntf: (TS22, RNA in situ) PMID:14681479; (TS25, RT-PCR) PMID:29029363
- Cntfr: (TS28, RNA in situ) PMID:16602821
- Cntn1: (TS22, RNA in situ) PMID:14681479
- Cntn2: (TS23, immunohistochemistry) PMID:12209834; (TS22, RNA in situ) PMID:17656621; 20 more
- Cntn3: (TS22, RNA in situ) PMID:14681479; (TS26, RNA in situ) PMID:15147765
- Cntn4: (TS27, western) PMID:34415325; (TS28, RNA in situ) PMID:16602821; 2 more
- Cntn6: (TS28, western) PMID:28018171; (TS27, RNA in situ) PMID:10717476
- Cntnap4: (TS27, western) PMID:25279559; (TS24, western) PMID:25279559; 4 more
- Cntnap5b: (TS23, RNA in situ) PMID:18949514
- Coasy (Coenzyme A synthase): (TS28, northern) PMID:11980892
- Cog1: (TS23, RNA in situ) PMID:21267068
- Coil: (TS28, immunohistochemistry) PMID:28337219; (TS28, western) PMID:28337219; 1 more
- Col18a1: (TS22, RNA in situ) PMID:14681479; (TS28, knock-in reporter) PMID:24194600
- Col20a1: (TS28, RNA in situ) PMID:16602821
- Col3a1: (TS26, RNA in situ) PMID:30635555
- Col4a1: (TS28, RT-PCR); (TS22, RNA in situ) PMID:14681479
- Col4a3: (TS27, RNA in situ) PMID:16033648
- Col5a1: (TS23, RT-PCR) PMID:33903225; (TS26, RT-PCR) PMID:33903225
- Col6a1: (TS22, RNA in situ) PMID:14681479
- Col9a2: (TS28, RNA in situ) PMID:16602821
- Col9a3: (TS28, RNA in situ) PMID:16602821
- Colgalt2: (TS28, RNA in situ) PMID:16602821
- Commd5: (TS28, RNA in situ) PMID:15226823
- Commd9: (TS28, knock-in reporter) PMID:24194600
- Comt: (TS28, RT-PCR) PMID:14614146; (TS28, RNA in situ) PMID:16602821; 3 more
- Comtd1: (TS22, RNA in situ) PMID:14681479
- Copb2: (TS28, RNA in situ) PMID:15226823
- Cope (coatomer protein complex, subunit epsilon): (TS23, RNA in situ) PMID:16919471
- Copg1: (TS22, RNA in situ) PMID:14681479
- Cops2: (TS22, RNA in situ) PMID:14681479
- Cops5: (TS27, RNA in situ) PMID:15618518; (TS27, RNA in situ) PMID:16033648; 2 more
- Cops6: (TS27, RNA in situ) PMID:15618518
- Cops7b: (TS28, RNA in situ) PMID:16602821
- Coq2: (TS28, knock-in reporter) PMID:24194600
- Coro1a: (TS28, western) PMID:41085995; (TS27, western) PMID:41085995; 3 more
- Coro1b (coronin, actin binding protein 1B): (TS28, RNA in situ) PMID:24270184
- Coro1c: (TS28, immunohistochemistry) PMID:15813925; (TS28, western) PMID:15813925; 3 more
- Coro2a: (TS28, RNA in situ) PMID:24270184
- Coro2b: (TS28, RNA in situ) PMID:24270184
- Coro7: (TS28, immunohistochemistry) PMID:15327992; (TS28, RNA in situ) PMID:24270184
- Cort: (TS28, RNA in situ) PMID:16602821
- Cox10: (TS22, RNA in situ) PMID:14681479
- Cox4i1: (TS28, RT-PCR)
- Cox4i2: (TS22, RNA in situ) PMID:14681479
- Cox5a: (TS22, RNA in situ) PMID:14681479
- Cox5b: (TS22, RNA in situ) PMID:14681479
- Cox5b-ps: (TS22, RNA in situ) PMID:14681479
- Cox6a1 (cytochrome c oxidase subunit 6A1): (TS22, RNA in situ) PMID:14681479
- Cox6b1: (TS22, RNA in situ) PMID:14681479
- Cox6b2 (cytochrome c oxidase subunit 6B2): (TS22, RNA in situ) PMID:14681479
- Cox6c: (TS22, RNA in situ) PMID:14681479
- Cox7a2l: (TS22, RNA in situ) PMID:14681479
- Cox7b: (TS22, RNA in situ) PMID:14681479
- Cox7c: (TS22, RNA in situ) PMID:14681479; (TS28, knock-in reporter) PMID:24194600
- Coxfa4: (TS22, RNA in situ) PMID:14681479
- Coxfa4l2: (TS22, RNA in situ) PMID:14681479
- Cp: (TS28, RNA in situ) PMID:16602821; (TS28, knock-in reporter) PMID:24194600; 1 more
- Cpa6: (TS28, RT-PCR) PMID:15950771
- Cpap: (TS23, RT-PCR) PMID:30626697; (TS23, western) PMID:30626697
- Cpd: (TS22, RNA in situ) PMID:14681479
- Cpe: (TS27, western) PMID:30063439; (TS22, RNA in situ) PMID:14681479; 2 more
- Cpeb1: (TS21, RNA in situ) PMID:16033648; (TS27, RNA in situ) PMID:16033648
- Cpeb2: (TS21, RNA in situ) PMID:16033648
- Cpeb4: (TS27, RNA in situ) PMID:16033648; (TS21, RNA in situ) PMID:16033648
- Cplx1 (complexin 1): (TS28, RNA in situ) PMID:16602821
- Cplx2 (complexin 2): (TS28, RNA in situ) PMID:15226823; (TS28, immunohistochemistry) PMID:7635198
- Cplx3: (TS27, immunohistochemistry) PMID:19008461; (TS28, RNA in situ) PMID:19008461; 1 more
- Cpne4: (TS23, RNA in situ) PMID:21267068
- Cpne5: (TS21, immunohistochemistry) PMID:18614158; (TS21, RNA in situ) PMID:18614158; 1 more
- Cpsf1: (TS27, RNA in situ) PMID:16033648; (TS21, RNA in situ) PMID:16033648; 1 more
- Cpsf4l: (TS28, RNA in situ) PMID:16602821
- Cpsf6: (TS28, RNA in situ) PMID:15226823
- Cpsf7: (TS21, RNA in situ) PMID:16033648; (TS28, RNA in situ) PMID:15226823; 1 more
- Cpt1a: (TS22, RNA in situ) PMID:14681479
- Cpt1c: (TS28, RNA in situ) PMID:16602821; (TS22, RNA in situ) PMID:14681479
- Cpt2: (TS28, RNA in situ) PMID:16602821; (TS22, RNA in situ) PMID:14681479
- Cpxm1: (TS22, RNA in situ) PMID:14681479
- Cpz: (TS22, RNA in situ) PMID:14681479
- Cr1l: (TS28, knock-in reporter) PMID:24194600; (TS28, RT-PCR)
- Crabp1: (TS28, RNA in situ) PMID:15226823; (TS22, RNA in situ) PMID:14681479; 1 more
- Cracd: (TS27, RNA in situ) PMID:31234534
- Crat (carnitine acetyltransferase): (TS22, RNA in situ) PMID:14681479
- Crb3: (TS28, RNA in situ) PMID:16602821
- Creb1 (cAMP responsive element binding protein 1): (TS20, RT-PCR) PMID:29184203; (TS22, immunohistochemistry) PMID:19535498; 1 more
- Creb3: (TS27, RNA in situ) PMID:15618518
- Creb3l1: (TS28, RNA in situ) PMID:10350641; (TS27, RNA in situ) PMID:10350641
- Creb3l4 (cAMP responsive element binding protein 3-like 4): (TS28, RNA in situ) PMID:16602821
- Crebbp (CREB binding protein): (TS23, western) PMID:29184203; (TS28, western) PMID:29184203; 1 more
- Crebzf: (TS28, RNA in situ) PMID:16602821; (TS22, RNA in situ) PMID:14681479
- Creld2: (TS28, knock-in reporter) PMID:24194600
- Crh: (TS28, RNA in situ) PMID:29786085; (TS28, RNA in situ) PMID:16602821; 1 more
- Crhr1: (TS28, RNA in situ) PMID:29786085
- Crhr2: (TS28, RNA in situ) PMID:16602821; (TS28, RT-PCR) PMID:15514029
- Crim1: (TS28, RNA in situ) PMID:16602821
- Crip2: (TS21, RNA in situ) PMID:15618518; (TS28, immunohistochemistry) PMID:21601656
- Cript: (TS28, knock-in reporter) PMID:24194600
- Crk: (TS28, RNA in situ) PMID:16602821
- Crkl: (TS28, RNA in situ) PMID:16602821; (TS28, RT-PCR) PMID:14614146
- Crls1: (TS22, RNA in situ) PMID:14681479
- Crnkl1: (TS27, RNA in situ) PMID:16033648; (TS21, RNA in situ) PMID:16033648
- Crot: (TS22, RNA in situ) PMID:28335007; (TS28, RNA in situ) PMID:28335007
- Crtac1: (TS23, RNA in situ) PMID:21817055; (TS22, RNA in situ) PMID:21862448
- Crtc2: (TS22, RNA in situ) PMID:14681479
- Crx: (TS21, RNA in situ) PMID:15618518
- Crxos: (TS28, RNA in situ) PMID:16602821
- Cry2: (TS22, RNA in situ) PMID:14681479
- Cryab: (TS21, RT-PCR) PMID:27224923; (TS28, RNA in situ) PMID:16602821
- Crybb2: (TS28, immunohistochemistry) PMID:18385073
- Crygb (crystallin, gamma B): (TS28, RNA in situ) PMID:16602821
- Cryge: (TS28, RNA in situ) PMID:16602821
- Crym: (TS24, RNA in situ) PMID:30635555; (TS24, RNA in situ) PMID:15142957; 5 more
- Cryzl1: (TS22, RNA in situ) PMID:14681479
- Cs: (TS22, RNA in situ) PMID:14681479; (TS25, RT-PCR) PMID:27215380
- Csad: (TS21, RNA in situ) PMID:16033648; (TS27, RNA in situ) PMID:16033648
- Csdc2: (TS23, RNA in situ) PMID:21267068
- Csf1: (TS28, RT-PCR) PMID:20504948
- Csf1r: (TS28, RNA in situ) PMID:16602821; (TS26, RNA in situ) PMID:30635555; 1 more
- Csf3r: (TS20, RNA in situ) PMID:41825653
- Csgalnact1: (TS22, RNA in situ) PMID:14681479
- Csk: (TS25, immunohistochemistry) PMID:41173393; (TS28, knock-in reporter) PMID:24194600
- Csl: (TS22, RNA in situ) PMID:14681479
- Csmd1: (TS23, RNA in situ) PMID:16547280
- Csmd3: (TS28, RNA in situ) PMID:21862448; (TS25, RNA in situ) PMID:21862448; 1 more
- Csn3: (TS28, RNA in situ) PMID:16602821
- Csnk1d (casein kinase 1, delta): (TS28, RNA in situ) PMID:16602821
- Csnk1e: (TS28, RNA in situ) PMID:16602821; (TS22, RNA in situ) PMID:14681479
- Csnk1g1: (TS28, RNA in situ) PMID:16602821
- Csnk1g3: (TS28, RNA in situ) PMID:16602821
- Csnk2a1: (TS22, RNA in situ) PMID:14681479; (TS28, RNA in situ) PMID:15226823; 2 more
- Csnk2a2: (TS22, RNA in situ) PMID:14681479
- Cspg4: (TS28, immunohistochemistry) PMID:11329183
- Cspg5: (TS25, RNA in situ) PMID:23791194; (TS28, RNA in situ) PMID:16602821
- Csrnp3: (TS28, RT-PCR) PMID:17433858
- Csrp1: (TS22, RNA in situ) PMID:14681479
- Csrp2: (TS21, RNA in situ) PMID:15618518
- Cst3: (TS20, RT-PCR) PMID:16420439; (TS28, RNA in situ) PMID:16602821
- Cstb: (TS22, RNA in situ) PMID:14681479
- Ctbp2: (TS22, RNA in situ) PMID:30186101
- Ctcf: (TS27, RNA in situ) PMID:15618518; (TS21, RNA in situ) PMID:15618518; 2 more
- Ctcfl: (TS22, RNA in situ) PMID:14681479
- Ctdsp1: (TS28, knock-in reporter) PMID:24194600
- Ctdsp2: (TS20, RT-PCR) PMID:29515367; (TS27, RT-PCR) PMID:29515367; 1 more
- Ctdspl2: (TS28, knock-in reporter) PMID:24194600
- Ctf1: (TS25, RT-PCR) PMID:29029363; (TS23, immunohistochemistry) PMID:8625793
- Cth: (TS22, RNA in situ) PMID:14681479
- Cthrc1: (TS28, immunohistochemistry) PMID:16678498; (TS28, RT-PCR) PMID:23056600
- Ctnna1: (TS22, RNA in situ) PMID:14681479
- Ctnna2: (TS22, RNA in situ) PMID:14681479
- Ctnnb1: (TS20, immunohistochemistry) PMID:22645310; (TS24, western) PMID:15892098; 13 more
- Ctnnbip1: (TS28, knock-in reporter) PMID:24194600
- Ctnnd1: (TS28, RNA in situ) PMID:16602821
- Ctnnd2: (TS27, RNA in situ) PMID:9342840; (TS20, immunohistochemistry) PMID:16973151; 2 more
- Ctps1: (TS22, RNA in situ) PMID:14681479
- Ctps2: (TS22, RNA in situ) PMID:14681479
- Ctr9: (TS25, western) PMID:23791194; (TS28, western) PMID:23791194; 4 more
- Ctsa (cathepsin A): (TS24, RT-PCR) PMID:42072352; (TS28, RT-PCR) PMID:42072352
- Ctsc: (TS28, RNA in situ) PMID:16602821; (TS28, RT-PCR); 1 more
- Ctsd: (TS28, RNA in situ) PMID:16602821; (TS24, RT-PCR) PMID:42072352; 1 more
- Ctsh (cathepsin H): (TS28, knock-in reporter) PMID:24194600
- Ctsk: (TS28, RNA in situ) PMID:16602821
- Ctsl: (TS28, RNA in situ) PMID:16602821
- Ctso: (TS28, knock-in reporter) PMID:24194600
- Ctss: (TS26, RNA in situ) PMID:30635555
- Cttn (cortactin): (TS28, knock-in reporter) PMID:24194600; (TS28, western) PMID:31600191
- Cul3: (TS23, immunohistochemistry) PMID:34518307
- Cul4a: (TS23, immunohistochemistry) PMID:34518307; (TS28, knock-in reporter) PMID:24194600
- Cul4b (cullin 4B): (TS23, immunohistochemistry) PMID:34518307
- Cux1: (TS22, RNA in situ) PMID:14681479; (TS22, RNA in situ) PMID:21122108; 27 more
- Cux2 (cut-like homeobox 2): (TS21, RNA in situ) PMID:15452856; (TS21, RNA in situ) PMID:15618518; 13 more
- Cx3cl1: (TS28, RT-PCR) PMID:15748167; (TS28, RNA in situ) PMID:16602821
- Cx3cr1: (TS28, knock-in reporter) PMID:29973370; (TS28, knock-in reporter) PMID:27135602; 7 more
- Cxadr: (TS27, RNA in situ) PMID:10814828; (TS27, northern) PMID:10814828; 1 more
- Cxcl1: (TS28, RNA in situ) PMID:16602821
- Cxcl12: (TS28, RT-PCR); (TS28, RNA in situ) PMID:16602821; 5 more
- Cxcl13 (C-X-C motif chemokine ligand 13): (TS28, RNA in situ) PMID:16602821
- Cxcl14 (C-X-C motif chemokine ligand 14): (TS20, western) PMID:38338930; (TS24, western) PMID:38338930; 5 more
- Cxcl15: (TS28, RNA in situ) PMID:16602821
- Cxcl5: (TS28, RNA in situ) PMID:16602821
- Cxcl9: (TS28, RNA in situ) PMID:16602821
- Cxcr3: (TS28, RT-PCR)
- Cxcr4: (TS28, RNA in situ) PMID:16602821; (TS20, RNA in situ) PMID:22421355; 7 more
- Cxcr5: (TS28, RNA in situ) PMID:16602821
- Cxcr6: (TS28, RNA in situ) PMID:16602821
- Cxxc1: (TS21, RNA in situ) PMID:15618518; (TS27, RNA in situ) PMID:15618518; 1 more
- Cyb5d1: (TS28, knock-in reporter) PMID:24194600
- Cyb5d2: (TS28, knock-in reporter) PMID:24194600
- Cyb5r3: (TS28, knock-in reporter) PMID:24194600
- Cybb: (TS28, RT-PCR)
- Cybrd1: (TS28, RNA in situ) PMID:16602821; (TS28, knock-in reporter) PMID:24194600
- Cyc1: (TS22, RNA in situ) PMID:14681479
- Cyfip1: (TS27, RT-PCR) PMID:30687000; (TS28, RNA in situ) PMID:9756361; 4 more
- Cyfip2: (TS26, RT-PCR) PMID:30687000; (TS27, RT-PCR) PMID:30687000; 6 more
- Cygb: (TS24, RNA in situ) PMID:16899760
- Cyp11a1: (TS26, immunohistochemistry) PMID:14576192
- Cyp19a1: (TS28, RNA in situ) PMID:16602821
- Cyp26b1: (TS22, RNA in situ) PMID:14681479
- Cyp27a1: (TS28, RNA in situ) PMID:16602821
- Cyp2j6: (TS22, RNA in situ) PMID:14681479
- Cyp2j9: (TS22, RNA in situ) PMID:14681479
- Cyp2u1 (cytochrome P450, family 2, subfamily u, polypeptide 1): (TS28, knock-in reporter) PMID:24194600
- Cyp39a1: (TS22, RNA in situ) PMID:14681479
- Cyp46a1: (TS24, western) PMID:18241055
- Cyp4f13: (TS22, RNA in situ) PMID:14681479
- Cyp4f14: (TS22, RNA in situ) PMID:14681479
- Cyp4v3: (TS28, RNA in situ) PMID:16602821
- Cyp51 (cytochrome P450, family 51): (TS22, RNA in situ) PMID:14681479
- Cyp7b1: (TS28, RT-PCR); (TS28, knock-in reporter) PMID:24194600; 1 more
- Cysltr1: (TS28, RNA in situ) PMID:16602821
- D130043K22Rik: (TS23, RNA in situ) PMID:16600991; (TS21, RNA in situ) PMID:16600991
- D16Ertd472e: (TS22, RNA in situ) PMID:14681479
- D430041D05Rik: (TS24, RNA in situ) PMID:10568747
- D630045J12Rik: (TS28, RNA in situ) PMID:16602821
- Daam2: (TS28, knock-in reporter) PMID:24194600
- Dab1: (TS25, western) PMID:18076569; (TS22, RNA in situ) PMID:14681479; 6 more
- Dab2: (TS28, RNA in situ) PMID:16602821
- Dab2ip: (TS24, western) PMID:25721469; (TS24, immunohistochemistry) PMID:23056358; 4 more
- Dach1 (dachshund family transcription factor 1): (TS21, RNA in situ) PMID:9915577; (TS20, RNA in situ) PMID:11025202; 2 more
- Dact1: (TS24, RNA in situ) PMID:21862448; (TS22, RNA in situ) PMID:21862448; 2 more
- Dact2: (TS28, knock-in reporter) PMID:24194600; (TS28, RNA in situ) PMID:16881060
- Dact3: (TS28, RNA in situ) PMID:16881060
- Dad1 (defender against cell death 1): (TS28, RT-PCR)
- Dag1: (TS20, immunohistochemistry) PMID:15351499; (TS28, RT-PCR); 3 more
- Dap3: (TS28, RNA in situ) PMID:16602821; (TS25, RNA in situ) PMID:11017876
- Dapk1: (TS28, knock-in reporter) PMID:24194600; (TS28, RNA in situ) PMID:16602821
- Dars1: (TS22, RNA in situ) PMID:14681479
- Dars2: (TS22, RNA in situ) PMID:14681479
- Dazap1: (TS27, RNA in situ) PMID:16033648; (TS22, RNA in situ) PMID:14681479; 1 more
- Dazl: (TS21, RNA in situ) PMID:16033648; (TS27, RNA in situ) PMID:16033648
- Dbn1: (TS28, knock-in reporter) PMID:24194600; (TS28, immunohistochemistry) PMID:24814707; 2 more
- Dbnl: (TS24, immunohistochemistry) PMID:30504273; (TS27, immunohistochemistry) PMID:30504273; 1 more
- Dbr1: (TS28, knock-in reporter) PMID:24194600
- Dbt: (TS22, RNA in situ) PMID:14681479
- Dbx1 (developing brain homeobox 1): (TS23, RNA in situ) PMID:19030180; (TS28, knock-in reporter)
- Dcaf10: (TS28, knock-in reporter) PMID:24194600
- Dcc: (TS21, RNA in situ) PMID:9441666; (TS28, RNA in situ) PMID:16602821; 7 more
- Dchs1: (TS22, immunohistochemistry) PMID:19506035
- Dchs2: (TS20, RNA in situ) PMID:16059920; (TS28, RNA in situ) PMID:16059920
- Dck: (TS22, RNA in situ) PMID:14681479
- Dclk1: (TS21, western) PMID:10533048; (TS28, RNA in situ) PMID:15226823; 10 more
- Dclk2 (doublecortin-like kinase 2): (TS24, RNA in situ) PMID:18075264; (TS22, RNA in situ) PMID:18075264; 1 more
- Dclre1b: (TS27, RNA in situ) PMID:16033648; (TS21, RNA in situ) PMID:16033648
- Dcn: (TS22, RNA in situ) PMID:14681479; (TS28, RNA in situ) PMID:16602821
- Dcps: (TS28, knock-in reporter) PMID:24194600
- Dct: (TS22, RNA in situ) PMID:14681479
- Dctd: (TS22, RNA in situ) PMID:14681479
- Dctn4: (TS22, RNA in situ) PMID:22028030
- Dcun1d5: (TS22, RNA in situ) PMID:22028030
- Dcx: (TS27, RT-PCR) PMID:35011720; (TS21, RNA in situ) PMID:10533048; 25 more
- Dda1: (TS23, RNA in situ) PMID:16919471
- Ddah1: (TS24, RNA in situ) PMID:15226823; (TS22, RNA in situ) PMID:15226823; 1 more
- Ddah2: (TS22, RNA in situ) PMID:14681479
- Ddc: (TS26, immunohistochemistry) PMID:19008461; (TS28, immunohistochemistry) PMID:19008461
- Ddit3: (TS27, RNA in situ) PMID:15618518; (TS21, RNA in situ) PMID:15618518
- Ddit4: (TS20, RT-PCR) PMID:38459149
- Ddo: (TS28, RNA in situ) PMID:26961959
- Ddost: (TS22, RNA in situ) PMID:14681479
- Ddr1: (TS28, RNA in situ) PMID:16602821
- Ddr2: (TS28, RNA in situ) PMID:16602821
- Ddrgk1: (TS28, knock-in reporter) PMID:24194600
- Ddx17: (TS28, RNA in situ) PMID:16602821
- Ddx19a: (TS27, RNA in situ) PMID:16033648; (TS21, RNA in situ) PMID:16033648
- Ddx39a: (TS21, RNA in situ) PMID:16033648; (TS28, knock-in reporter) PMID:24194600; 1 more
- Ddx3x: (TS22, RNA in situ) PMID:14681479; (TS28, RT-PCR)
- Ddx4: (TS26, RT-PCR) PMID:20439742
- Ddx5: (TS22, RNA in situ) PMID:14681479
- Dedd: (TS28, RNA in situ) PMID:16602821
- Def8: (TS28, RNA in situ) PMID:15226823
- Defb11 (defensin beta 11): (TS28, RNA in situ) PMID:16602821
- Degs1: (TS22, RNA in situ) PMID:14681479
- Dennd2b: (TS28, RNA in situ) PMID:19843505
- Dennd2d: (TS28, knock-in reporter) PMID:24194600
- Desi2: (TS28, western) PMID:21553223
- Dgat2: (TS22, RNA in situ) PMID:14681479
- Dgcr2 (DiGeorge syndrome critical region gene 2): (TS28, RT-PCR); (TS28, RT-PCR) PMID:14614146; 1 more
- Dgcr6 (DiGeorge syndrome critical region gene 6): (TS28, RNA in situ) PMID:16602821; (TS28, RT-PCR) PMID:14614146
- Dgcr8: (TS28, RNA in situ) PMID:16602821; (TS28, RT-PCR) PMID:14614146
- Dgkb: (TS28, RNA in situ) PMID:16602821; (TS22, RNA in situ) PMID:14681479
- Dgkg: (TS22, RNA in situ) PMID:14681479; (TS28, RNA in situ) PMID:16602821
- Dgki: (TS23, RNA in situ) PMID:21267068
- Dgkq (diacylglycerol kinase, theta): (TS28, RNA in situ) PMID:16602821
- Dgkz: (TS22, RNA in situ) PMID:14681479
- Dguok: (TS28, RNA in situ) PMID:16602821
- Dhcr24 (24-dehydrocholesterol reductase): (TS28, RNA in situ) PMID:16602821; (TS22, RNA in situ) PMID:14681479
- Dhfr: (TS22, RNA in situ) PMID:14681479
- Dhh: (TS28, RNA in situ) PMID:16602821
- Dhodh (dihydroorotate dehydrogenase): (TS20, RT-PCR) PMID:31097699
- Dhrs3: (TS28, RNA in situ) PMID:16602821
- Dhx16: (TS28, knock-in reporter) PMID:24194600
- Dhx29: (TS28, knock-in reporter) PMID:24194600
- Dhx30: (TS28, knock-in reporter) PMID:24194600; (TS27, RNA in situ) PMID:16033648; 1 more
- Dhx40: (TS28, knock-in reporter) PMID:24194600
- Dhx57: (TS28, RNA in situ) PMID:16602821
- Dhx58: (TS28, RNA in situ) PMID:16602821
- Dhx9: (TS27, RNA in situ) PMID:16033648; (TS21, RNA in situ) PMID:16033648
- Diaph1: (TS27, western) PMID:28790189; (TS20, RNA in situ) PMID:24781755; 7 more
- Dicer1: (TS28, knock-in reporter) PMID:24194600
- Dio3: (TS26, RT-PCR) PMID:23696569; (TS27, RT-PCR) PMID:23696569; 1 more
- Dip2a: (TS24, RT-PCR) PMID:31600191; (TS22, RNA in situ) PMID:14681479; 10 more
- Dip2b: (TS25, western) PMID:32153366; (TS23, western) PMID:32153366; 4 more
- Dip2c: (TS28, western) PMID:31600191
- Diras1: (TS28, RNA in situ) PMID:16602821
- Disc1: (TS24, RNA in situ) PMID:14960334; (TS25, immunohistochemistry) PMID:21739582; 17 more
- Dixdc1: (TS23, immunohistochemistry) PMID:20624590; (TS25, immunohistochemistry) PMID:20624590; 3 more
- Dkk1: (TS22, RNA in situ) PMID:14681479
- Dkk3 (dickkopf WNT signaling pathway inhibitor 3): (TS24, RNA in situ) PMID:15226823; (TS27, RNA in situ) PMID:15527894; 5 more
- Dkk4: (TS22, RNA in situ) PMID:14681479
- Dlat (dihydrolipoamide S-acetyltransferase): (TS25, RT-PCR) PMID:27215380; (TS22, RNA in situ) PMID:14681479
- Dld: (TS22, RNA in situ) PMID:14681479; (TS25, RT-PCR) PMID:27215380
- Dlg1: (TS28, RNA in situ) PMID:18618587; (TS28, RNA in situ) PMID:16602821; 1 more
- Dlg2: (TS28, RNA in situ) PMID:16602821
- Dlg3: (TS28, RNA in situ) PMID:16602821
- Dlg4 (discs large MAGUK scaffold protein 4): (TS26, western) PMID:15145078; (TS28, immunohistochemistry) PMID:29184203; 15 more
- Dlk1: (TS22, RNA in situ) PMID:14681479
- Dll1: (TS22, RT-PCR) PMID:27719760; (TS28, RNA in situ) PMID:16602821; 3 more
- Dlst: (TS22, RNA in situ) PMID:14681479; (TS25, RT-PCR) PMID:27215380
- Dlx1: (TS22, RNA in situ) PMID:14681479; (TS22, RNA in situ) PMID:30635555; 8 more
- Dlx2: (TS25, RNA in situ) PMID:15163631; (TS26, RNA in situ) PMID:12642493; 22 more
- Dlx3: (TS28, RNA in situ) PMID:16602821; (TS22, RNA in situ) PMID:14681479
- Dlx5: (TS21, RNA in situ) PMID:15618518; (TS28, RNA in situ) PMID:16602821; 10 more
- Dlx6: (TS28, RT-PCR) PMID:22442009; (TS28, RNA in situ) PMID:16602821; 1 more
- Dmac2l (distal membrane arm assembly component 2 like): (TS28, knock-in reporter) PMID:24194600
- Dmap1: (TS28, knock-in reporter) PMID:24194600
- Dmbt1: (TS28, RNA in situ) PMID:16602821
- Dmbx1: (TS28, RNA in situ) PMID:16602821
- Dmd: (TS28, RT-PCR) PMID:38802640; (TS28, knock-in reporter) PMID:9626497
- Dmrt2: (TS28, RNA in situ) PMID:41165867; (TS22, RNA in situ) PMID:41165867; 3 more
- Dmrt3: (TS21, RNA in situ) PMID:15618518; (TS20, RT-PCR) PMID:22923088; 1 more
- Dmrta1: (TS23, RNA in situ) PMID:21267068; (TS20, RT-PCR) PMID:22923088
- Dmrta2: (TS22, RNA in situ) PMID:14681479; (TS20, RT-PCR) PMID:22923088
- Dmtf1: (TS28, RNA in situ) PMID:16602821
- Dmtn: (TS28, RNA in situ) PMID:16602821
- Dnaja1: (TS28, knock-in reporter) PMID:24194600
- Dnaja4: (TS28, knock-in reporter) PMID:24194600
- Dnajb1 (DnaJ heat shock protein family (Hsp40) member B1): (TS28, RNA in situ) PMID:16602821
- Dnajb12: (TS28, knock-in reporter) PMID:24194600
- Dnajb3: (TS28, knock-in reporter) PMID:24194600
- Dnajb5 (DnaJ heat shock protein family (Hsp40) member B5): (TS23, RNA in situ) PMID:21267068
- Dnajb9: (TS22, RNA in situ) PMID:14681479
- Dnajc14 (DnaJ heat shock protein family (Hsp40) member C14): (TS28, knock-in reporter) PMID:24194600
- Dnajc15: (TS28, knock-in reporter) PMID:24194600
- Dnajc16: (TS28, knock-in reporter) PMID:24194600; (TS22, RNA in situ) PMID:14681479
- Dnajc18: (TS28, knock-in reporter) PMID:24194600
- Dnajc2: (TS28, RT-PCR)
- Dnajc28 (DnaJ heat shock protein family (Hsp40) member C28): (TS28, knock-in reporter) PMID:24194600
- Dnajc3: (TS28, RT-PCR)
- Dnajc30: (TS28, knock-in reporter) PMID:24194600
- Dnajc7: (TS28, knock-in reporter) PMID:24194600
- Dnajc9: (TS28, knock-in reporter) PMID:24194600
- Dnal4: (TS28, RNA in situ) PMID:16602821
- Dnd1: (TS21, RNA in situ) PMID:16033648; (TS27, RNA in situ) PMID:16033648
- Dner: (TS28, immunohistochemistry) PMID:11950833
- Dnm2: (TS26, RT-PCR) PMID:27984743; (TS28, RNA in situ) PMID:16602821
- Dnmt1 (DNA methyltransferase 1): (TS28, RNA in situ) PMID:16602821; (TS22, RNA in situ) PMID:14681479
- Dnmt3a: (TS28, RNA in situ) PMID:16602821; (TS25, immunohistochemistry) PMID:16288735

Identifier: EMAPA:17544
Parent terms: part of telencephalon; part of cerebral hemisphere gray matter
Child terms with annotated genes: cerebral cortex mantle layer (267); cerebral cortex marginal layer (387); cerebral cortex ventricular layer (2597); cortical subplate (267); cerebral cortex subventricular zone (1249); cerebral cortex ventricular zone (176); cortical plate (2464); cerebral cortex intermediate zone (978); cerebral cortex marginal zone (90); neocortex (3261); cerebral cortex vascular element (32); cortical preplate (98)
